Set: Thrombopoietin Receptors Signaling in Platelet Maturation
Species: Homo sapiens
Database: Enrichr library Elsevier Pathway Collection
Set type: genes taking part in a curated pathway
Resource: http://www.transgene.ru/disease-pathways/

Genes (30):
GRB2, AKT1, SOS1, MAPK8, MAP2K7, MPL, STAT5B, THPO, MAPK3, JAK2, PLCG1, FOS, JUN, STAT1, STAT3, MAP2K4, RASGRF1, SHC1, PDPK1, ITPR1, MYC, MAPK1, STAT5A, MAP2K6, SPI1,
MAPK14, RAF1, TYK2, MAP2K1, MAP3K1
